Organism: Homo sapiens
Source: Enrichr library Jensen COMPARTMENTS
Set type: proteins located in a subcellular compartment
Resource: http://compartments.jensenlab.org/

Genes (32):
H1-0 KRT19 SIRT5 TUBGCP6 LAMP1 TPT1 SIRT4 CENPE CKAP5 CENPA PLK1 CCNB1 KIF11 CALB2 H1-3 GOLGA4 NCOR2 CALM1 GLI3 SIRT3 CALM2 AURKB ASPSCR1 SIRT2 HDAC3
KIF1A NCOR1 SIRT6 NUMA1 EEA1 PTPA SIRT7

Set: Polar microtubule
